HNRNPL (Homo sapiens): relations recorded in curated interaction databases (part 3 of 3)

HNRNPL interacts with RASA1 (BioGRID) [PMID 28611215]; RASA2 (BioGRID) [PMID 28611215]; RASA3 (BioGRID) [PMID 28611215]; RASEF (BioGRID) [PMID 28611215]; RASGEF1C (BioGRID) [PMID 28611215]; RASSF3 (BioGRID) [PMID 28611215]; RAVER1 (BioGRID) [PMID 28611215]; RBBP4 (BioGRID) [PMID 28611215]; RBBP8NL (BioGRID) [PMID 28611215]; RBFOX2 (BioGRID) [PMID 28611215]; RBM14 (BioGRID) [PMID 35271311]; RBM17 (BioGRID) [PMID 35271311]; RBM39 (BioGRID) [PMID 28302793, 28611215, 35271311]; RBM4 (BioGRID) [PMID 28611215]; RBM42 (BioGRID) [PMID 35271311]; RBM45 (IntAct/BioGRID) [PMID 26979993]; RBM47 (BioGRID) [PMID 33961781]; RBM5 (BioGRID) [PMID 28611215]; RBM6 (BioGRID) [PMID 28611215]; RBMS2 (BioGRID) [PMID 33961781]; RBMX (BioGRID) [PMID 35271311]; RBMX2 (BioGRID) [PMID 35271311]; RBX1 (BioGRID) [PMID 30349055]; RC3H1 (BioGRID) [PMID 30209976]; RC3H2 (BioGRID) [PMID 30209976].
HNRNPL interacts with RCHY1 (BioGRID) [PMID 34091597]; RCOR3 (BioGRID) [PMID 28611215]; RDH10 (BioGRID) [PMID 28611215]; RDH11 (BioGRID) [PMID 28611215]; RECK (BioGRID) [PMID 28611215]; RECQL4 (BioGRID) [PMID 29229926]; REEP3 (BioGRID) [PMID 28611215]; REEP5 (BioGRID) [PMID 28611215]; RERE (BioGRID) [PMID 28611215]; REST (BioGRID) [PMID 27976729]; RET (BioGRID) [PMID 28611215]; RHBDD1 (BioGRID) [PMID 28611215]; RHBDF2 (BioGRID) [PMID 28611215]; RIC1 (BioGRID) [PMID 28611215]; RIC8B (BioGRID) [PMID 28611215]; RILPL1 (BioGRID) [PMID 28611215]; RIMS1 (BioGRID) [PMID 28611215]; RIN2 (BioGRID) [PMID 28611215]; RIN3 (BioGRID) [PMID 32552912]; RIPOR1 (BioGRID) [PMID 28611215]; RLF (BioGRID) [PMID 28611215]; RNF113A (BioGRID) [PMID 35819319]; RNF123 (BioGRID) [PMID 29676528]; RNF130 (BioGRID) [PMID 28611215]; RNF144A (BioGRID) [PMID 28611215].
HNRNPL interacts with RNF2 (BioGRID) [PMID 24457600]; RNF213 (BioGRID) [PMID 28611215]; RNF31 (BioGRID) [PMID 27545878]; RNF4 (BioGRID) [PMID 28611215, 29180619]; RNF43 (BioGRID) [PMID 35676246]; RO60 (BioGRID) [PMID 35831314]; ROR2 (BioGRID) [PMID 28611215]; RPA1 (BioGRID) [PMID 24332808]; RPA2 (BioGRID) [PMID 24332808]; RPA3 (BioGRID) [PMID 24332808]; RPAIN (BioGRID) [PMID 28611215]; RPAP2 (BioGRID/HPRD) [PMID 16055720, 28611215]; RPAP3 (HPRD) [PMID 16055720]; RPF2 (BioGRID) [PMID 28611215]; RPH3AL (BioGRID) [PMID 28611215]; RPL32P3 (BioGRID) [PMID 28611215]; RPLP0 (BioGRID) [PMID 35831314]; RPN1 (IntAct) [PMID 28877994]; RPRD1B (IntAct) [PMID 28877994]; RPRD2 (BioGRID) [PMID 28611215]; RPS27A (DIP) [PMID 23976881]; RPS3 (BioGRID) [PMID 35831314]; RPS3A (BioGRID/HPRD) [PMID 16055720, 35831314]; RPS6KA2 (BioGRID) [PMID 28611215]; RPS6KB1 (BioGRID) [PMID 28611215].
HNRNPL interacts with RPS6KL1 (BioGRID) [PMID 28611215]; RPS9 (BioGRID) [PMID 35831314]; RPSA (IntAct) [PMID 28877994]; RPSA2 (BioGRID) [PMID 28611215]; RPTOR (BioGRID) [PMID 28611215]; RPUSD4 (BioGRID) [PMID 32877691]; RRBP1 (IntAct/BioGRID) [PMID 28611215, 28877994]; RRP36 (BioGRID) [PMID 28611215]; RSPRY1 (IntAct) [PMID 28877994]; RSRC1 (BioGRID) [PMID 35271311]; RSU1 (BioGRID) [PMID 28611215]; RTEL1 (BioGRID) [PMID 28611215]; RTF2 (BioGRID) [PMID 28611215]; RTN3 (BioGRID) [PMID 28611215]; RTN4RL1 (BioGRID) [PMID 28611215]; RXRA (BioGRID) [PMID 28611215]; RYBP (IntAct) [PMID 34316702]; SAFB (IntAct) [PMID 28877994]; SAMD12 (BioGRID) [PMID 28611215]; SAMD13 (BioGRID) [PMID 28611215]; SAMD4B (BioGRID) [PMID 28611215]; SAMM50 (BioGRID) [PMID 28611215]; SAP130 (BioGRID) [PMID 28611215]; SBF2 (BioGRID) [PMID 28611215]; SBK1 (BioGRID) [PMID 28611215].
HNRNPL interacts with SBNO2 (BioGRID) [PMID 28611215]; SCAF11 (BioGRID) [PMID 28611215]; SCAF8 (BioGRID) [PMID 28611215]; SCARA3 (BioGRID) [PMID 28611215]; SCARB1 (BioGRID) [PMID 28611215]; SCARNA17 (BioGRID) [PMID 28611215]; SCARNA22 (BioGRID) [PMID 22751105]; SCGB2B2 (BioGRID) [PMID 28611215]; SCNN1A (BioGRID) [PMID 28611215]; SCP2 (BioGRID) [PMID 28611215]; SDC3 (BioGRID) [PMID 28611215]; SDC4 (IntAct) [PMID 28877994]; SDCCAG8 (BioGRID) [PMID 28611215]; SDHAF4 (BioGRID) [PMID 28611215]; SEC13 (IntAct) [PMID 28877994]; SEC22A (BioGRID) [PMID 28611215]; SEC23A (IntAct) [PMID 28877994]; SEC23B (IntAct) [PMID 28877994]; SEC24C (IntAct) [PMID 28877994]; SEH1L (IntAct) [PMID 28877994]; SEL1L3 (BioGRID) [PMID 28611215]; SELENON (BioGRID) [PMID 28611215]; SEMA3B (BioGRID) [PMID 28611215]; SEMA4D (BioGRID) [PMID 28611215]; SEMA6A (BioGRID) [PMID 28611215].
HNRNPL interacts with SEMA7A (IntAct) [PMID 28877994]; SENP1 (BioGRID) [PMID 28611215]; SEPHS1 (IntAct) [PMID 28877994]; SEPTIN11 (BioGRID) [PMID 28611215]; SEPTIN2 (IntAct) [PMID 28877994]; SEPTIN4 (BioGRID) [PMID 35258167]; SEPTIN5 (BioGRID) [PMID 28611215]; SEPTIN6 (BioGRID) [PMID 28611215]; SEPTIN7 (IntAct) [PMID 28877994]; SEPTIN9 (BioGRID) [PMID 28611215]; SERINC5 (BioGRID) [PMID 28611215]; SERPINB6 (BioGRID) [PMID 28611215]; SERPINH1 (IntAct/BioGRID) [PMID 28877994, 35831314]; SESN1 (BioGRID) [PMID 28611215]; SET (IntAct) [PMID 28877994]; SETBP1 (BioGRID) [PMID 28611215]; SETD1A (IntAct) [PMID 28877994]; SETD2 (BioGRID) [PMID 35271311]; SETD5 (BioGRID) [PMID 28611215]; SF1 (IntAct/BioGRID) [PMID 26344197, 28877994]; SF3A1 (BioGRID) [PMID 35271311]; SF3B1 (HPRD) [PMID 15848144]; SF3B3 (HPRD) [PMID 15848144]; SFMBT2 (BioGRID) [PMID 28611215]; SFPQ (IntAct/BioGRID/HPRD) [PMID 15848144, 22939629, 28877994].
HNRNPL interacts with SFXN1 (BioGRID) [PMID 28611215]; SFXN3 (BioGRID) [PMID 28611215]; SGF29 (IntAct) [PMID 28877994]; SGK1 (IntAct) [PMID 17353931]; SGK2 (BioGRID) [PMID 28611215]; SGMS1 (BioGRID) [PMID 28611215]; SGSM1 (BioGRID) [PMID 28611215]; SGSM2 (BioGRID) [PMID 28611215]; SGTA (IntAct/BioGRID) [PMID 28611215, 28877994]; SH2B1 (BioGRID) [PMID 28611215]; SH3BGR (BioGRID) [PMID 28611215]; SH3BP2 (BioGRID) [PMID 28611215]; SH3BP4 (BioGRID) [PMID 28611215]; SH3GL1 (IntAct) [PMID 28877994]; SH3KBP1 (IntAct) [PMID 28877994]; SH3PXD2A (BioGRID) [PMID 28611215]; SH3RF3 (BioGRID) [PMID 28611215]; SH3TC1 (BioGRID) [PMID 28611215]; SH3YL1 (BioGRID) [PMID 28611215]; SHANK2 (BioGRID) [PMID 28611215]; SHB (BioGRID) [PMID 28611215]; SHC2 (BioGRID) [PMID 28611215]; SHISA9 (BioGRID) [PMID 28611215]; SHKBP1 (IntAct/BioGRID) [PMID 28611215, 28877994]; SHPRH (BioGRID) [PMID 28611215].
HNRNPL interacts with SHROOM2 (BioGRID) [PMID 28611215]; SHROOM3 (BioGRID) [PMID 28611215]; SHTN1 (BioGRID) [PMID 28611215]; SIGIRR (BioGRID) [PMID 28611215]; SIGMAR1 (BioGRID) [PMID 28611215]; SIL1 (BioGRID) [PMID 28611215]; SIPA1L3 (IntAct/BioGRID) [PMID 28611215, 28877994]; SIRT2 (BioGRID) [PMID 28611215]; SKI (BioGRID) [PMID 28611215]; SKP1 (BioGRID) [PMID 34333526]; SLBP (IntAct) [PMID 28877994]; SLC10A7 (BioGRID) [PMID 28611215]; SLC12A6 (BioGRID) [PMID 28611215]; SLC16A14 (BioGRID) [PMID 28611215]; SLC16A9 (BioGRID) [PMID 28611215]; SLC19A1 (BioGRID) [PMID 28611215]; SLC1A1 (BioGRID) [PMID 28611215]; SLC22A23 (BioGRID) [PMID 28611215]; SLC22A3 (BioGRID) [PMID 28611215]; SLC25A36 (BioGRID) [PMID 28611215]; SLC25A37 (BioGRID) [PMID 28611215]; SLC25A42 (BioGRID) [PMID 28611215]; SLC2A11 (BioGRID) [PMID 28611215]; SLC2A2 (BIND) [PMID 15889141]; SLC30A4 (BioGRID) [PMID 28611215].
HNRNPL interacts with SLC31A1 (BioGRID) [PMID 28611215]; SLC35A3 (BioGRID) [PMID 28611215]; SLC35A4 (BioGRID) [PMID 28611215]; SLC35F2 (BioGRID) [PMID 28611215]; SLC35F5 (BioGRID) [PMID 28611215]; SLC37A1 (BioGRID) [PMID 28611215]; SLC38A9 (BioGRID) [PMID 28611215]; SLC41A3 (BioGRID) [PMID 28611215]; SLC4A5 (BioGRID) [PMID 28611215]; SLC7A1 (BioGRID) [PMID 28611215]; SLC8B1 (BioGRID) [PMID 28611215]; SLC9A7 (BioGRID) [PMID 28611215]; SLC9A8 (BioGRID) [PMID 28611215]; SLFN11 (BioGRID) [PMID 33536335]; SLIRP (BioGRID) [PMID 32877691]; SLITRK3 (BioGRID) [PMID 28611215]; SLX4IP (BioGRID) [PMID 28611215]; SMARCA2 (BioGRID) [PMID 28611215]; SMARCAD1 (BioGRID) [PMID 21549307]; SMARCC1 (HPRD) [PMID 16055720]; SMG6 (BioGRID) [PMID 28611215]; SMG7 (BioGRID) [PMID 28611215]; SMN1 (IntAct) [PMID 28877994]; SMN2 (IntAct) [PMID 28877994]; SMOC2 (BioGRID) [PMID 28611215].
HNRNPL interacts with SMPDL3B (BioGRID) [PMID 28611215]; SMTN (IntAct) [PMID 28877994]; SMURF1 (BioGRID) [PMID 28611215]; SMURF2 (BioGRID) [PMID 28611215]; SMYD2 (IntAct) [PMID 17353931]; SMYD3 (BioGRID) [PMID 28611215]; SNAP29 (BioGRID) [PMID 28611215]; SNHG4 (BioGRID) [PMID 28611215]; SNORD109B (BioGRID) [PMID 28611215]; SNORD116-1 (BioGRID) [PMID 28611215]; SNORD116-4 (BioGRID) [PMID 28611215]; SNORD116-5 (BioGRID) [PMID 28611215]; SNORD116-6 (BioGRID) [PMID 28611215]; SNORD116-8 (BioGRID) [PMID 28611215]; SNRNP200 (HPRD) [PMID 15848144]; SNRNP40 (BioGRID) [PMID 37689310]; SNRNP70 (IntAct/BioGRID) [PMID 28877994, 29802200]; SNRPA (BioGRID) [PMID 35271311]; SNRPA1 (HPRD) [PMID 15848144]; SNRPB (BioGRID) [PMID 35271311]; SNRPC (BioGRID) [PMID 35271311]; SNRPD1 (BioGRID) [PMID 35831314]; SNTG2 (BioGRID) [PMID 28611215]; SNU13 (BioGRID) [PMID 26344197]; SNW1 (IntAct) [PMID 28877994].
HNRNPL interacts with SNX2 (BioGRID) [PMID 28611215]; SNX29 (BioGRID) [PMID 28611215]; SNX30 (BioGRID) [PMID 28611215]; SNX9 (IntAct/BioGRID) [PMID 28611215, 28877994]; SOBP (BioGRID) [PMID 28611215]; SORBS1 (IntAct) [PMID 28877994]; SORBS2 (IntAct) [PMID 28877994]; SOS2 (BioGRID) [PMID 28611215]; SOX2 (BioGRID) [PMID 21280222, 34732716]; SPACA6 (BioGRID) [PMID 28611215]; SPATA6 (BioGRID) [PMID 28611215]; SPATS2 (BioGRID) [PMID 28611215]; SPIDR (BioGRID) [PMID 28611215]; SPIN1 (BioGRID) [PMID 28611215]; SPINT1 (IntAct) [PMID 28877994]; SPIRE1 (BioGRID) [PMID 28611215]; SPPL2B (BioGRID) [PMID 28611215]; SPSB1 (BioGRID) [PMID 28611215]; SPTAN1 (IntAct) [PMID 28877994]; SPTB (BioGRID) [PMID 28611215]; SPTBN1 (IntAct) [PMID 28877994]; SPTBN4 (BioGRID) [PMID 28611215]; SPTLC3 (BioGRID) [PMID 28611215]; SPTSSA (BioGRID) [PMID 28611215]; SQSTM1 (IntAct) [PMID 28877994].
HNRNPL interacts with SRA1 (BioGRID) [PMID 35831314]; SRC (IntAct/BioGRID) [PMID 28611215, 28877994]; SRCIN1 (BioGRID) [PMID 28611215]; SRD5A3 (BioGRID) [PMID 28611215]; SREBF2 (BioGRID) [PMID 28611215]; SRF (BioGRID) [PMID 28611215]; SRGAP2 (BioGRID) [PMID 28611215]; SRP54 (BioGRID) [PMID 28611215]; SRPK2 (BioGRID) [PMID 28611215]; SRRM2 (IntAct/BioGRID) [PMID 16159877, 28877994]; SRRT (IntAct/BioGRID) [PMID 28877994, 35271311]; SRSF1 (HPRD) [PMID 15848144]; SRSF11 (BioGRID) [PMID 28611215]; SRSF3 (BioGRID) [PMID 28611215, 33961781]; SRSF6 (BioGRID) [PMID 35271311]; SRSF7 (HPRD) [PMID 16055720]; SSBP1 (BioGRID) [PMID 32877691]; SSBP3 (BioGRID) [PMID 28611215]; SSPOP (BioGRID) [PMID 28611215]; SSR1 (IntAct) [PMID 28877994]; SSRP1 (BioGRID) [PMID 35271311]; SSU72 (IntAct/BioGRID) [PMID 27880917]; SSX2 (BioGRID) [PMID 28611215]; SSX2B (BioGRID) [PMID 28611215]; ST3GAL1 (BioGRID) [PMID 28611215].
HNRNPL interacts with ST3GAL3 (BioGRID) [PMID 28611215]; ST7 (BioGRID) [PMID 28611215]; ST7-OT3 (BioGRID) [PMID 28611215]; ST7-OT4 (BioGRID) [PMID 28611215]; STAG2 (BioGRID) [PMID 28611215]; STAG3L1 (BioGRID) [PMID 28611215]; STAP2 (BioGRID) [PMID 28611215]; STARD10 (BioGRID) [PMID 28611215]; STAT5B (BioGRID) [PMID 28611215]; STEAP1 (BioGRID) [PMID 28611215]; STEAP2 (BioGRID) [PMID 28611215]; STIP1 (BioGRID) [PMID 33239621]; STK10 (BioGRID) [PMID 28611215]; STK32C (BioGRID) [PMID 28611215]; STK38L (BioGRID) [PMID 28611215]; STOML2 (IntAct) [PMID 28877994]; STON2 (IntAct) [PMID 28877994]; STRBP (BioGRID) [PMID 35271311]; STT3A (BioGRID) [PMID 28611215]; STX17 (BioGRID) [PMID 28611215]; STX3 (BioGRID) [PMID 28611215]; STXBP5L (BioGRID) [PMID 28611215]; STYXL1 (BioGRID) [PMID 28611215]; SUB1 (BioGRID) [PMID 35271311]; SUCLA2 (BioGRID) [PMID 28611215].
HNRNPL interacts with SUGP2 (BioGRID) [PMID 28611215]; SUGT1 (BioGRID) [PMID 35831314]; SUMO2 (BioGRID) [PMID 32786267]; SUPT16H (BioGRID) [PMID 35271311]; SUPT6H (BioGRID) [PMID 28611215]; SYNCRIP (BioGRID) [PMID 26344197, 35271311, 35831314]; SYNJ2 (BioGRID) [PMID 28611215]; SYNPO (BioGRID) [PMID 28611215]; SYT2 (BioGRID) [PMID 28611215]; SYTL1 (BioGRID) [PMID 28611215]; TACO1 (BioGRID) [PMID 32877691]; TAF15 (BioGRID) [PMID 29884807, 35271311]; TAF4 (BioGRID) [PMID 28611215]; TAFA5 (BioGRID) [PMID 28611215]; TANC1 (BioGRID) [PMID 28611215]; TANGO2 (BioGRID) [PMID 28611215]; TARDBP (BioGRID) [PMID 35271311]; TARS2 (BioGRID) [PMID 28611215]; TASOR2 (BioGRID) [PMID 28611215]; TATDN1 (BioGRID) [PMID 28611215]; TATDN3 (BioGRID) [PMID 28611215]; TBC1D1 (BioGRID) [PMID 28611215]; TBC1D14 (BioGRID) [PMID 28611215]; TBC1D19 (BioGRID) [PMID 28611215]; TBC1D22A (BioGRID) [PMID 28611215].
HNRNPL interacts with TBC1D4 (BioGRID) [PMID 28611215]; TBC1D5 (BioGRID) [PMID 28611215]; TBCD (BioGRID) [PMID 28611215]; TBCK (BioGRID) [PMID 28611215]; TBK1 (BioGRID) [PMID 28611215]; TBKBP1 (BioGRID) [PMID 28611215]; TBL1X (BioGRID) [PMID 28611215]; TBL1XR1 (BioGRID) [PMID 28611215]; TBRG4 (BioGRID) [PMID 32877691]; TCF3 (BioGRID) [PMID 28611215]; TCF7L2 (BioGRID) [PMID 28611215]; TCHP (BioGRID) [PMID 28611215]; TCOF1 (HPRD) [PMID 15848144]; TDH (BioGRID) [PMID 28611215]; TECPR2 (BioGRID) [PMID 28611215]; TECTA (BioGRID) [PMID 28611215]; TEP1 (BioGRID) [PMID 28611215]; TERF2IP (BioGRID) [PMID 28611215]; TESMIN (BioGRID) [PMID 28611215]; TET3 (BioGRID) [PMID 28611215]; TFAP4 (BioGRID) [PMID 28611215]; TGFBRAP1 (BioGRID) [PMID 28611215]; THADA (BioGRID) [PMID 28611215]; THAP4 (BioGRID) [PMID 28611215]; THEM4 (BioGRID) [PMID 28611215].
HNRNPL interacts with THOP1 (BioGRID) [PMID 28611215]; THRA (BioGRID) [PMID 28611215]; THRAP3 (BioGRID/HPRD) [PMID 16055720, 28611215]; THRB (BioGRID) [PMID 28611215]; TIGAR (BioGRID) [PMID 28611215]; TIMP2 (BioGRID) [PMID 28611215]; TIPARP (BioGRID) [PMID 35439318]; TJAP1 (BioGRID) [PMID 28611215]; TJP1 (BioGRID) [PMID 28611215]; TK1 (BioGRID) [PMID 28611215]; TLE3 (BioGRID) [PMID 28611215]; TLE5 (BioGRID) [PMID 28611215]; TLK1 (BioGRID) [PMID 28611215]; TLL1 (BioGRID) [PMID 28611215]; TM7SF3 (BioGRID) [PMID 28611215]; TM9SF4 (BioGRID) [PMID 28611215]; TMBIM4 (IntAct) [PMID 17353931]; TMC6 (BioGRID) [PMID 28611215]; TMCC1 (BioGRID) [PMID 28611215]; TMCO4 (BioGRID) [PMID 28611215]; TMEFF2 (BioGRID) [PMID 28611215]; TMEM120B (BioGRID) [PMID 28611215]; TMEM143 (BioGRID) [PMID 28611215]; TMEM144 (BioGRID) [PMID 28611215]; TMEM181 (BioGRID) [PMID 28611215].
HNRNPL interacts with TMEM183BP (BioGRID) [PMID 28611215]; TMEM184A (BioGRID) [PMID 28611215]; TMEM212 (BioGRID) [PMID 28611215]; TMEM242 (BioGRID) [PMID 28611215]; TMEM255B (BioGRID) [PMID 28611215]; TMEM63A (BioGRID) [PMID 28611215]; TMEM63B (BioGRID) [PMID 28611215]; TMEM63C (BioGRID) [PMID 28611215]; TMEM8B (BioGRID) [PMID 28611215]; TMEM98 (BioGRID) [PMID 28611215]; TMPO (BioGRID) [PMID 28902428]; TMPRSS2 (BioGRID) [PMID 28611215]; TMPRSS5 (BioGRID) [PMID 28611215]; TMPRSS6 (BioGRID) [PMID 28611215]; TMX3 (BioGRID) [PMID 28611215]; TNFAIP8 (BioGRID) [PMID 28611215]; TNFRSF14 (IntAct) [PMID 17353931]; TNFRSF19 (BioGRID) [PMID 28611215]; TNIP2 (BioGRID) [PMID 27609421]; TNK2 (BioGRID) [PMID 28611215]; TNRC18 (BioGRID) [PMID 28611215]; TNRC6B (BioGRID) [PMID 28611215]; TNRC6C (BioGRID) [PMID 28611215]; TOM1 (BioGRID) [PMID 28611215]; TOM1L1 (BioGRID) [PMID 28611215].
HNRNPL interacts with TOP1 (IntAct/BioGRID/HPRD) [PMID 15848144, 35271311]; TOP2A (HPRD) [PMID 15848144]; TOPORS (BioGRID) [PMID 17803295]; TOX3 (BioGRID) [PMID 28611215]; TP53 (BioGRID) [PMID 25144556, 32807901]; TP53I11 (BioGRID) [PMID 28611215]; TP53INP1 (BioGRID) [PMID 28611215]; TP63 (IntAct/BioGRID) [PMID 20085233]; TPCN2 (BioGRID) [PMID 28611215]; TPGS1 (BioGRID) [PMID 28611215]; TPRA1 (BioGRID) [PMID 28611215]; TRA2B (BioGRID) [PMID 35271311]; TRAF6 (IntAct) [PMID 17353931]; TRAPPC9 (BioGRID) [PMID 28611215]; TRIM25 (IntAct/BioGRID) [PMID 22810585, 29117863]; TRIM26 (BioGRID) [PMID 28611215]; TRIM28 (BioGRID) [PMID 29955894, 35831314]; TRIM31 (BioGRID) [PMID 34650049]; TRIM50 (BioGRID) [PMID 28431233]; TRIM67 (BioGRID) [PMID 36215168]; TRIM68 (BioGRID) [PMID 24999993]; TRIO (BioGRID) [PMID 28611215]; TRIOBP (BioGRID) [PMID 28611215]; TRIP13 (BioGRID) [PMID 28611215]; TRMT13 (BioGRID) [PMID 28611215].
HNRNPL interacts with TRMT9B (BioGRID) [PMID 28611215]; TRNT1 (BioGRID) [PMID 28611215]; TRPC4AP (BioGRID) [PMID 28611215]; TRPM2 (BioGRID) [PMID 28611215]; TRPM4 (BioGRID) [PMID 28611215]; TRPS1 (BioGRID) [PMID 28611215]; TRRAP (BioGRID) [PMID 28611215]; TRUB2 (BioGRID) [PMID 32877691]; TSC22D1 (BioGRID) [PMID 28611215]; TSC22D4 (BioGRID) [PMID 28611215]; TSEN15 (BioGRID) [PMID 28611215]; TSEN2 (BioGRID) [PMID 28611215]; TSFM (BioGRID) [PMID 32877691]; TSHZ2 (BioGRID) [PMID 28611215]; TSNARE1 (BioGRID) [PMID 28611215]; TSNAX (BioGRID) [PMID 28611215]; TSPAN10 (BioGRID) [PMID 28611215]; TSPAN17 (BioGRID) [PMID 28611215]; TSPAN4 (BioGRID) [PMID 28611215]; TSPAN9 (BioGRID) [PMID 28611215]; TSPYL2 (BioGRID) [PMID 28611215]; TTC12 (BioGRID) [PMID 28611215]; TTC14 (BioGRID) [PMID 28611215]; TTC17 (BioGRID) [PMID 28611215]; TTC19 (BioGRID) [PMID 28611215].
HNRNPL interacts with TTC21A (BioGRID) [PMID 28611215]; TTC21B (BioGRID) [PMID 28611215]; TTC3 (BioGRID) [PMID 28611215]; TTC8 (BioGRID) [PMID 28611215]; TTF1 (BioGRID) [PMID 28611215]; TTLL11 (BioGRID) [PMID 28611215]; TTLL3 (BioGRID) [PMID 28611215]; TTTY14 (BioGRID) [PMID 28611215]; TTTY15 (BioGRID) [PMID 28611215]; TTYH3 (BioGRID) [PMID 28611215]; TUBA1A (IntAct) [PMID 27291054]; TUBB3 (IntAct) [PMID 27291054]; TUFM (BioGRID) [PMID 26344197, 32877691]; TULP3 (BioGRID) [PMID 28611215]; TULP4 (BioGRID) [PMID 28611215]; TUSC3 (BioGRID) [PMID 28611215]; TUT4 (BioGRID) [PMID 28611215]; TVP23C (BioGRID) [PMID 28611215]; TXNL4B (BioGRID) [PMID 28611215]; TYK2 (BioGRID) [PMID 28611215]; U2AF2 (BioGRID) [PMID 26641092, 28611215]; U2SURP (BioGRID) [PMID 35271311]; UACA (BioGRID) [PMID 28611215]; UBA1 (BioGRID) [PMID 35831314]; UBA52 (DIP) [PMID 23976881].
HNRNPL interacts with UBA6 (BioGRID) [PMID 28611215]; UBAP2L (BioGRID) [PMID 28611215]; UBB (DIP) [PMID 23976881]; UBC (IntAct/DIP/BioGRID) [PMID 16196087, 23976881]; UBE2E2 (BioGRID) [PMID 28611215]; UBE2E3 (BioGRID) [PMID 28611215]; UBE2H (BioGRID) [PMID 28611215]; UBE2J2 (BioGRID) [PMID 28611215]; UBE2K (BioGRID) [PMID 28611215]; UBE3C (BioGRID) [PMID 28611215]; UBE4B (BioGRID) [PMID 28611215]; UBL4A (BioGRID) [PMID 23246001]; UBLCP1 (BioGRID) [PMID 28611215]; UBN2 (BioGRID) [PMID 28611215]; UBR2 (BioGRID) [PMID 28611215]; UCHL3 (BioGRID) [PMID 30559450]; UCKL1 (BioGRID) [PMID 28611215]; UFL1 (BioGRID) [PMID 32807901]; UNK (BioGRID) [PMID 25737280]; UPF1 (BioGRID) [PMID 35271311]; UQCRC1 (BioGRID) [PMID 28611215]; URI1 (BioGRID/HPRD) [PMID 16055720, 28611215]; USF3 (BioGRID) [PMID 28611215]; USP10 (BioGRID) [PMID 28611215, 32382008]; USP14 (BioGRID) [PMID 28611215, 31740976].
HNRNPL interacts with USP15 (BioGRID) [PMID 28611215]; USP3 (BioGRID) [PMID 28611215]; USP40 (BioGRID) [PMID 28611215]; USP53 (BioGRID) [PMID 28611215]; USP7 (BioGRID) [PMID 36243803]; UTRN (BioGRID) [PMID 28611215]; UVSSA (BioGRID) [PMID 28611215]; UXS1 (BioGRID) [PMID 28611215]; VAV2 (BioGRID) [PMID 28611215]; VCAM1 (IntAct/BioGRID) [PMID 19738201, 22623428]; VEGFA (BioGRID) [PMID 23976881]; VEZT (BioGRID) [PMID 28611215]; VGLL4 (BioGRID) [PMID 28611215]; VHL (IntAct/DIP/BioGRID) [PMID 21942715, 23976881]; VIPR1 (BioGRID) [PMID 28611215]; VPS13B (BioGRID) [PMID 28611215]; VPS13C (BioGRID) [PMID 28611215]; VPS35L (BioGRID) [PMID 28611215]; VPS37A (BioGRID) [PMID 28611215]; VPS41 (BioGRID) [PMID 28611215]; VPS45 (BioGRID) [PMID 28611215]; VPS54 (BioGRID) [PMID 28611215]; VSTM2L (BioGRID) [PMID 28611215]; VTI1A (BioGRID) [PMID 28611215]; WARS1 (BioGRID) [PMID 35831314].
HNRNPL interacts with WASF3 (BioGRID) [PMID 28611215]; WASHC3 (BioGRID) [PMID 28611215]; WBP2 (HPRD) [PMID 16055720]; WDR11 (BioGRID) [PMID 28611215]; WDR13 (BioGRID) [PMID 28611215]; WDR25 (BioGRID) [PMID 28611215]; WDR27 (BioGRID) [PMID 28611215]; WDR37 (BioGRID) [PMID 28611215]; WDR4 (BioGRID) [PMID 28611215]; WDR45B (BioGRID) [PMID 28611215]; WDR5 (BioGRID) [PMID 33022573]; WDR70 (BioGRID) [PMID 28611215]; WDR82 (BioGRID) [PMID 35271311]; WNK2 (BioGRID) [PMID 28611215]; WNT4 (BioGRID) [PMID 28611215]; WNT7B (BioGRID) [PMID 28611215]; WWOX (BioGRID) [PMID 28611215]; WWP1 (BioGRID) [PMID 28611215]; WWP2 (BioGRID) [PMID 28611215, 31048545, 35258167]; XIAP (BioGRID) [PMID 28611215]; XPNPEP3 (BioGRID) [PMID 28611215]; XPO7 (BioGRID) [PMID 28611215]; XRCC2 (BioGRID) [PMID 28611215]; XRCC5 (BioGRID) [PMID 28611215]; XRN2 (BioGRID) [PMID 29395067].
HNRNPL interacts with XXYLT1 (BioGRID) [PMID 28611215]; XYLB (BioGRID) [PMID 28611215]; YBX1 (IntAct/BioGRID/HPRD) [PMID 16055720, 22118625, 25497084, 35831314]; YEATS2 (BioGRID) [PMID 28611215]; YJEFN3 (BioGRID) [PMID 28611215]; YWHAE (BioGRID) [PMID 26344197, 28611215, 35831314]; YWHAQ (BioGRID) [PMID 35831314]; YWHAZ (IntAct/BioGRID) [PMID 17353931]; ZBTB16 (BioGRID) [PMID 28611215]; ZBTB20 (BioGRID) [PMID 28611215]; ZBTB46 (BioGRID) [PMID 28611215]; ZBTB7A (BioGRID) [PMID 28611215]; ZBTB8A (BioGRID) [PMID 28611215]; ZC3H11A (BioGRID) [PMID 28611215]; ZC3H18 (BioGRID) [PMID 29298432]; ZC3H4 (BioGRID) [PMID 35271311]; ZC3H8 (BioGRID) [PMID 28611215]; ZC3HAV1 (BioGRID) [PMID 28611215]; ZC4H2 (BioGRID) [PMID 28611215]; ZCCHC8 (BioGRID) [PMID 35271311]; ZDHHC13 (BioGRID) [PMID 28611215]; ZDHHC14 (BioGRID) [PMID 28611215]; ZFAND3 (BioGRID) [PMID 28611215]; ZFHX2 (BioGRID) [PMID 28611215]; ZFHX3 (BioGRID) [PMID 28611215].
HNRNPL interacts with ZFP36L2 (BioGRID) [PMID 29449217]; ZFP64 (BioGRID) [PMID 28611215]; ZFR (BioGRID) [PMID 35271311]; ZG16B (BioGRID) [PMID 28611215]; ZHX2 (BioGRID) [PMID 28611215]; ZMAT1 (BioGRID) [PMID 28611215]; ZMIZ1 (BioGRID) [PMID 28611215]; ZMYM4 (BioGRID) [PMID 28611215]; ZNF107 (BioGRID) [PMID 28611215]; ZNF133 (BioGRID) [PMID 28611215]; ZNF189 (BioGRID) [PMID 28611215]; ZNF236 (BioGRID) [PMID 28611215]; ZNF248 (BioGRID) [PMID 28611215]; ZNF326 (BioGRID) [PMID 35271311]; ZNF331 (BioGRID) [PMID 28611215]; ZNF33A (BioGRID) [PMID 28611215]; ZNF33B (BioGRID) [PMID 28611215]; ZNF362 (BioGRID) [PMID 28611215]; ZNF385A (BioGRID) [PMID 28611215]; ZNF385B (BioGRID) [PMID 28611215]; ZNF44 (BioGRID) [PMID 28611215]; ZNF440 (BioGRID) [PMID 28611215]; ZNF444 (BioGRID) [PMID 28611215]; ZNF449 (BioGRID) [PMID 28611215]; ZNF461 (BioGRID) [PMID 28611215].
HNRNPL interacts with ZNF462 (BioGRID) [PMID 28611215]; ZNF512 (BioGRID) [PMID 28611215]; ZNF528 (BioGRID) [PMID 28611215]; ZNF532 (BioGRID) [PMID 28611215]; ZNF544 (BioGRID) [PMID 28611215]; ZNF587 (BioGRID) [PMID 28611215]; ZNF589 (BioGRID) [PMID 28611215]; ZNF595 (BioGRID) [PMID 28611215]; ZNF608 (BioGRID) [PMID 28611215]; ZNF609 (BioGRID) [PMID 28611215]; ZNF638 (BioGRID) [PMID 28611215]; ZNF704 (BioGRID) [PMID 28611215]; ZNF708 (BioGRID) [PMID 28611215]; ZNF718 (BioGRID) [PMID 28611215]; ZNF767P (BioGRID) [PMID 28611215]; ZNF793 (BioGRID) [PMID 28611215]; ZNF827 (IntAct/BioGRID) [PMID 28611215, 33174841]; ZNF839 (BioGRID) [PMID 28611215]; ZNF84 (BioGRID) [PMID 28611215]; ZNF875 (BioGRID) [PMID 28611215]; ZNRD2 (IntAct) [PMID 17353931]; ZP3 (BioGRID) [PMID 28611215]; ZRANB1 (BioGRID) [PMID 28611215, 35944360]; ZSWIM1 (BioGRID) [PMID 28611215]; ZSWIM4 (BioGRID) [PMID 28611215].
HNRNPL interacts with ZSWIM6 (BioGRID) [PMID 28611215].
HNRNPL is in a complex with ACTB (CORUM) [PMID 17620012]; API5 (CORUM) [PMID 17620012]; C1QBP (CORUM) [PMID 17620012]; CKB (CORUM) [PMID 17620012]; DDX39A (CORUM) [PMID 17620012]; EMD (CORUM) [PMID 17620012]; H1-1 (CORUM) [PMID 17620012]; HDGF (CORUM) [PMID 17620012]; HNRNPK (CORUM) [PMID 17620012]; HNRNPU (CORUM) [PMID 17620012]; ILF3 (CORUM) [PMID 17620012]; IQGAP1 (CORUM) [PMID 17620012]; LEMD3 (CORUM) [PMID 17620012]; LMNB1 (CORUM) [PMID 17620012]; LSM8 (CORUM) [PMID 17620012]; NMI (CORUM) [PMID 17620012]; PDCD4 (CORUM) [PMID 17620012]; RBL2 (CORUM) [PMID 17620012]; SNRPD1 (CORUM) [PMID 17620012]; THRA (CORUM) [PMID 17620012]; YWHAE (CORUM) [PMID 17620012]; YWHAQ (CORUM) [PMID 17620012].